Gene list: OAW42
Species: Homo sapiens
Database: Harmonizome dataset DepMap CRISPR Gene Dependency
Link: https://depmap.org/portal/cell_line/ACH-000704
Set type: cell line
Association: gene-cell line associations by sensitivity of cell line to gene knockdown
Measurement: relative cell proliferation

Genes (1272):
CMTM7, MFGE8, ASPA, RCN3, FLT4, NYX, SLCO1A2, GPRASP1, SMYD3, APBA1, LAMA5, LRRIQ4, PHC3, KCNG2, PRSS16, NLRP7, MYL1, ARHGEF10L, FSTL5, CCL20, FRK, NCOA2, ZNF729, CEP128, C8orf48,
CDKN2B, WASF3, TSHZ1, CNGA4, SYNJ2, IGSF9B, CAP2, MTUS1, ESR2, PDE6C, NKX3-1, SRPK3, ISLR2, ANO7, SORL1, HPCAL1, SLIT3, ARMC3, AMOT, CYP4A22, ADAMTS17, SUSD1, CHIC2, NEDD9, FAM153A,
PPARGC1A, NTN1, DRD2, BRD3, MYOM2, CSN1S1, ECEL1, TMEM43, FAM171A1, G6PC2, DCX, EML5, DHRS12, SLC22A3, TTBK2, PLXNB2, EPHB6, FNDC1, SLC66A3, CCDC85C, ANK2, NKAIN2, PARPBP, ANKMY1, ADRA1B,
SYCP2, KLHL14, SNTB1, AMIGO3, ZNF805, DCDC2, SFI1, EDN3, CYP17A1, HS3ST1, CCN2, CSMD1, SMOC1, GBX2, ACSBG1, CLIP4, PCDHB10, DRC1, HAPLN3, RNF141, SIK2, ABCB8, SCLT1, SMOC2, ST14,
PRKCH, SOX17, ASCL2, HMX1, BRINP1, VWA8, ATP10A, CLEC12B, PLB1, ANKRD28, PRELID3A, H4C2, IRF7, TTC17, GPR149, SEL1L3, DOCK4, TMEM68, CELSR1, TIMP3, BOK, NELL2, PCCB, RERGL, BTBD2,
DHCR24, ACRV1, C19orf18, HCN4, GYPC, TMEM132E, KCNJ2, CD5L, NEGR1, NOS1, TMEM63C, RBM20, TSHZ2, ADD2, TRIM72, DOCK8, SHISA6, ZSWIM4, CCDC88C, RIMBP2, PDE1A, PLEKHA5, CXXC4, LRRC17, KCNV2,
GLB1L2, FUT4, WSCD1, MIB2, BZW1, KIAA1549, APOBEC1, ATAD3C, CAMSAP3, IGDCC3, TRIM62, GAL3ST1, CPB1, DRP2, PTPRE, DSG4, CFAP46, RIPPLY3, RIPK4, SLC13A1, CALHM1, ABCC5, MVP, PRSS27, ACAP3,
BHLHE22, CDH22, SORCS2, C1orf115, ARHGEF4, PARP6, ALKAL2, FRAS1, TSPAN7, SAMD7, ERMARD, CDHR2, GALNT10, PIGM, CACNG6, MAB21L2, MPZL3, POU4F2, SNED1, FILIP1, B4GALT4, DCAF4L2, BRINP3, EPHB3, OTOG,
FAM216B, PLEKHG3, SOX30, EVPL, BLOC1S4, PAPPA2, LDLRAD2, HLA-DQB2, MXI1, ZNF517, TMEM220, HSPG2, C14orf180, FAT1, MOSPD1, CARD16, LRRC18, BRPF3, AMN, KCNH2, DUSP9, SEMA7A, ATP2B2, GAREM1, BPIFA3,
CIMIP2C, LCP2, C3AR1, GAA, ZNF320, CLEC11A, AP1S3, DEGS2, LRRC26, ANTKMT, CLDN1, GRAMD1B, ATP9A, RAB24, SLC3A1, PLXNA3, KIF1C, NECTIN1, DPYSL5, DEPP1, STC2, PRDM13, MAGI1, TIGD2, CNTN1,
ADCK2, DAPK3, HELZ2, RASAL2, B3GAT1, WWC2, ACOX3, GGH, THBS3, LRRC4B, TCF24, CD34, IGSF10, PRRT3, KEL, FSCN2, MC3R, LZIC, PDXP, CIROZ, GNAS, SLC35B3, TNR, ECT2L, RHOXF1,
TPGS1, TSGA10, GRIA3, DMRTA1, H4C4, MYLIP, IFNGR2, ICAM5, LARGE1, ZBTB42, MAP7D1, SLC26A4, NRXN1, ATRNL1, CALCRL, MCCC1, KIF25, GPR155, MEP1A, NEFH, MYO1G, TREX2, PCDH10, PLIN1, PTCHD4,
SUN1, RBFOX1, AKNA, CYP1B1, DHX57, ZNF786, GADD45G, NLRP11, PIGN, GMPR, CPNE9, SIX6, ZXDC, PIGG, CREBZF, NUCB1, MAPK8IP3, NR1I3, LAMA2, ADAM19, TRIM8, RNF175, SLCO4C1, CSTB, RGS17,
PTH, CLDND2, HRC, ASAP2, SIK1, SH3PXD2B, TSPEAR, KCNQ1, CX3CL1, SCHIP1, CRYAB, DTX1, FGB, STARD9, PGAP6, REC114, GRIK5, PDCD1, ATP13A2, NOX3, CRTAP, MSX1, NMNAT2, RPS6KA2, PZP,
LMTK1, RASAL3, ARMCX5, CALCA, ANKRD9, FRS2, ZP4, AGTR1, BAZ2A, CSTF2, C1QTNF5, TDO2, CTSB, PCDHB2, MOCOS, ADAMTSL5, C6orf120, GRM6, C6orf52, KCNQ4, SLC25A35, SCUBE2, KL, THBS2, RNF144B,
LONRF1, RPGR, MAGED2, SPRED1, ERBB4, PRDM2, DCAF4L1, ADAM7, IL17D, DSCAML1, ALKAL1, MAPK15, FBXL22, LANCL3, C19orf73, RMND5B, DPYSL4, SCRT2, KIF19, TTC8, ZBTB20, FAM47E, AK7, IRX2, MYOF,
LRRN1, HK3, WFS1, CXCL5, PAQR9, SLCO3A1, UBTD2, PEAR1, MCUR1, SIX1, CNTN6, NAAA, PCDHGB2, SCARF1, LHX6, PAG1, KIF2B, SBNO2, NRROS, PTPN14, ZSWIM2, DCHS2, SGTB, EPHX2, HCRT,
SLC44A4, CKB, MRTFB, TECTA, SCRT1, NGFR, GNL1, GRID2IP, CEMIP, KIF26B, CATSPERB, GFRA2, ARHGAP36, PER3, CDC42EP4, KIF17, MXRA5, ZNF778, FAP, TLX3, SANBR, FHL5, MAP3K13, MKI67, TMC3,
P4HTM, PVR, MXRA8, BEND5, SLC12A7, PARD3, PLS1, TRIM67, PLP1, TDRD9, ZNF385A, STRADA, HCAR3, NPY, AMER3, PTGDS, AVPR1A, CAMK2N2, SCARB1, PRR7, HSPA12A, ACE, GRN, PLCZ1, NRTN,
TNFRSF6B, ADAMDEC1, MFSD6, PIBF1, COMP, AGBL5, DSEL, FOXQ1, MTX1, CDC42EP5, PSEN2, FBLN2, SHCBP1L, KRTAP1-5, CHD2, ZDHHC9, DMAC2L, FAM20A, KCNH5, RNF151, TMED8, LAMP2, PCDHB1, CADM4, DEF8,
GKN2, SAMD9, PRSS57, MADD, OPRM1, NHLRC1, SNX21, SERINC2, TRIM25, NOD1, APC2, PLA2G5, SREBF2, LRRK1, AMT, HSD3B1, DBX2, TMUB1, GCC2, RASGEF1B, ZNF280D, RAVER1, QTGAL, ITPRID1, ATF6,
ATAD3A, WNK4, KIF7, ACAA1, LOXHD1, TAS2R39, COL7A1, TAS2R1, GIPR, PYCR2, FLRT2, CHCT1, NT5C1B, NELL1, MRAS, SPINK4, C10orf90, TGFB3, ARHGEF10, NR3C2, ZDHHC18, MAZ, PER2, WSCD2, HHLA2,
TUSC1, PTK6, HNRNPAB, PRLHR, NEURL1B, ESR1, PLXNB3, SCAND1, UNC5C, LRRFIP1, NRGN, CIMAP1B, PTGFRN, MARVELD3, KIAA0232, PRR5, CTSZ, FBN3, SDK2, VWA5B2, MEX3D, GP9, RAB33B, PRMT6, UNC79,
PCDH7, FZD5, DELE1, RNF135, ALDH3A2, RECK, SALL1, ARHGAP19, EFNA3, ROBO2, PPP1R37, ZNF142, SLC6A11, CCDC149, ZIC5, ASB1, PNMA8B, SACK1D, LAMP1, ACSM2A, EPM2AIP1, MISO1, COL22A1, HTRA1, BCAS3,
ACAD8, ZBTB49, MEGF11, ANKRD26, APOA4, RBM23, ACSM5, LCOR, BRICD5, MATN2, TSC22D1, TMC8, AGAP2, CSRNP2, CTDSPL, PTPRD, SLC10A2, HTR3A, BST1, NEUROG3, XPR1, SATL1, NR4A2, SERPINA5, IGDCC4,
SGTA, AEBP2, RILP, TMPRSS2, GIMAP1, INPP5B, MAPK13, C11orf71, ITGAX, ACAD10, SS18L1, TRAF3, SPR, OTUD1, UNC13B, MFSD12, SORCS3, CFAP161, DDX17, KBTBD11, ACSM1, CSMD3, WNT3A, TNKS, HLA-B,
NR1D2, ANKIB1, LEMD3, ZNF264, GPR173, NPHP4, EXOC3L4, ARMH2, OLFML1, CLDN23, HEXA, PTPN6, TTLL5, GPC4, C1orf198, POMC, LAMA4, IRAK2, LACTB, PWWP2A, COL28A1, NOTCH1, PTPRS, DIP2C, GABRP,
OPN3, MINAR1, HOXC9, SNX19, NETO1, ZBTB10, CLTCL1, MBIP, ADH1A, MNX1, B3GNT4, APBB1IP, MATN1, FAM20C, MIA3, SSTR5, SLC13A3, TMEM179, ALPK1, MAPK11, CMSS1, GFOD1, RBP1, RTP5, ARHGEF2,
CPT1C, CASKIN1, IRS4, TTC21A, SPIN4, CDH11, TBC1D1, MFSD2B, DSTYK, EFCAB12, ZNF623, KCND3, IGFBP2, ATP13A1, GLOD4, SELENOO, RNF213, CACHD1, ENDOG, DGKB, HEATR6, MITF, ZBED4, DMRT1, RANBP9,
DENND1A, ABHD3, SFN, MYO5B, CHRNA2, SBK1, LYPD3, HOXC13, ALOX5, H4C6, FBXO17, MAFB, C12orf57, B3GNT1, ATP10B, SLITRK4, DUSP22, SNX9, LTB, FARP2, TIAM1, UTRN, NECTIN3, DKK3, SNCAIP,
RGS12, HS3ST3A1, HMBOX1, ADRA1A, TBX1, HLA-DQA2, PXDN, INSYN2B, FOS, HLA-DRB1, FAT4, EPDR1, PLCH2, CABS1, FZD8, ATP5IF1, BOC, ENOX2, KCNG3, SLC25A41, PTGER3, ACAN, IER5, NALCN, SLC16A7,
OBSCN, GRIK3, ADAMTS3, MYBPH, SMCO4, CARMIL1, CACNA1E, PKHD1L1, HOXB5, CTNND2, TXNDC2, SEMA3F, TLL2, ZNF473, GRIA4, ZNF28, CASTOR1, POMT2, SEMA5A, RRAS2, MID1, APBB1, BEND2, PDZD4, PIAS1,
MORC3, GPR18, FBXL6, LRRC71, CCNO, MYO1F, SGCD, TAS2R38, EVC2, HOXA9, TTC38, NCOA7, LTBR, MAGEA12, NUDT16L1, TRIM2, RAB40C, TRMT10A, PTPRB, VAMP1, TMEM161A, WDFY4, GBE1, GALR1, MAP1LC3C,
CNGA2, LDOC1, NPAS3, RUNDC3A, H4C16, SCN11A, NEU2, ZDHHC20, SLC25A47, SCAF11, SCARF2, NPHS2, KCNA6, DRC9, CTSK, PIK3AP1, PGGHG, CCR6, TCF15, CCDC177, REST, DNAH11, ADRA1D, AGBL1, MN1,
MYBPC2, SLC7A2, H4C7, ARL4C, EPHB2, DLK1, FMN2, CDH4, PRKACG, MAP3K10, ASPSCR1, PCDH17, PFKL, SEMA6A, ISOC2, GAL3ST2, OSTN, ATXN2, ODAM, PIM3, TANC2, SLC12A6, CARD11, TTC12, PAX8,
STAG1, TIGD5, MTMR14, TMPPE, RAB3D, PLEC, ZDHHC4, MID1IP1, IPCEF1, FCGR3A, AGMO, FAM169A, MUC21, CLIP1, MYO1H, PFKFB3, DCAF8L1, FTCD, SPMAP2, CPNE2, ECH1, GCK, TENT5C, FREM1, KCNK9,
SLC4A10, PRPSAP1, CTF1, CLCN4, CNBD1, PKDREJ, ALDH9A1, PRICKLE2, PCED1B, PARP14, PIH1D2, DLX1, HSD3B2, KCNJ9, CYFIP1, NAPRT, STK3, NMB, PUSL1, LRAT, RHOF, GUCY2D, RRM2B, RIPOR1, DDI2,
MSANTD2, MAPK9, PLPPR3, FNBP1, LTK, GJA5, PAN2, ZNF12, C7, ACO1, NIPAL4, EFNA2, C22orf39, KIAA1614, CBLN4, CD14, DHRS7B, CSN3, HEPACAM, CELA3B, KRTAP1-1, ZNF354B, KCNA7, TMC4, TRMT13,
PRRX2, ASB11, BSPH1, TAS1R2, ZNF653, AMFR, HACD1, TBC1D10B, SCAF1, KRT39, ZNF808, USP30, SCIMP, HPR, MOB1A, GAPDHS, PHETA1, IL17RA, DNMT3A, ARHGAP44, TXNIP, BEND4, MLH3, TRIP6, ZFP36L2,
CNNM2, FAM120B, CEACAM7, GCAT, PDE9A, VAT1, EGR4, LRRC70, PDGFD, PCDHB3, DOCK11, EGLN1, TBC1D4, NAA11, ZNF771, UPP2, VWA7, PCNX1, SPECC1L, DMRT2, HIF1AN, MSI1, MYG1, DEAF1, ASB18,
GDAP1L1, EEF1AKMT2, FAT2, ANKEF1, PMAIP1, SMARCC2, RER1, ADGRG2, RGS19, SLC23A2, SGSH, ACP6, RILPL1, CDC42BPB, ADCYAP1, OTOP3, RNF223, TMEM102, KCNK1, TMEM185B, NR2F2, CLDN14, LAMC3, TSPOAP1, MTMR4,
TMEM41A, IL2RA, ASIC1, ZNF575, CELA2B, BMP6, SLC24A3, SLC6A14, BICDL2, GPR27, WDR11, HEATR5B, UPK3A, INSR, LIG3, ARHGEF37, KLHDC8A, EPCIP, ENO2, NR1H4, RNASE1, THUMPD2, EBF2, SPTBN2, BCAT1,
SMPD3, IRGQ, UBAP2L, EGR3, ABCD1, RAB12, CHRNG, ARFIP1, MEX3C, UBE2O, CACNG5, CABP1, RHBDF1, ZNF536, PROM1, SHB, KCNC1, KLRB1, SIGMAR1, ARHGAP5, B4GALNT4, SMC1B, ATG3, ABCC8, GLIS3,
GP2, ZFX, FUT7, FGFRL1, ADRM1, GPR78, LINGO3, CES5A, MICAL1, COL17A1, TTLL4, RND1, SLC35H1, UBE3D, PPP2CB, COL14A1, PCSK7, DDN, SEC11C, TBXAS1, AFP, ZNF92, ATG4A, NCR3, GMDS,
NEK10, TRMT61B, MAP6D1, THEM5, DRC3, DMXL2, TOR1AIP2, KCNJ14, HSF2, NR1H3, CELA1, IZUMO1, TNC, GRM3, C1QTNF12, HOXD13, MSC, SIX5, PPEF1, AOC1, AP1S2, CPA4, MYRF, ARRB1, PKNOX1,
ECI2, HDAC9, H1-2, NAGLU, GALNT17, ALKBH1, KIFBP, ZNF615, MMP15, ADRA2A, ERAP2, ACAD9, TPRN, NTSR1, PAH, PAN3, TCL1B, KCNJ3, CD164, SCRN1, EEF1AKMT3, KLHDC10, FAAP20, ATAD2, ETNK2,
FGFBP2, CMBL, COL23A1, CDH9, PKP4, TMEM163, TMEM196, ST6GALNAC5, ITPKB, TNK2, TTC9B, HSF4, SYDE1, MEIOC, PPM1D, C1QA, AHNAK, SLC25A10, HRK, IGLON5, TEX11, SP5, PPOX, ZCWPW2, NOAZFP,
EFCAB6, VSIR, PCDHGC3, SLC36A4, VIPAS39, KIR3DL2, CDC25A, IGFLR1, CHPF, CEP290, DPYSL2, LMO4, ORM2, TIGD4, TMCC2, CCDC85A, ZFYVE21, ASB6, SLC35D3, NKX6-1, SLC51A, PLXDC2, COG6, CDH12, GPX5,
SDHAF3, TAGAP, CCKBR, SLC45A4, PIRT, TRIM7, COL13A1, RSAD2, ADAMTS9, IGF2BP2, FARP1, ACKR3, KRT40, NFATC2IP, KCNJ5, MESD, UNC5A, HES6, FBXL15, MYO1E, THBS1, SAP130, PARVB, ANKRD31, TGM2,
NDNF, ACP7, SLC25A23, CELSR2, CXXC1, RASSF7, TRIM15, WHAMM, TBC1D9B, ZC3HAV1, PFKFB4, USP34, SOCS1, SYN3, SLC44A1, H2AC8, ID4, TTYH3, MECP2, ECHDC3, ARX, ITGBL1, ADH4, VAMP3, TNFSF9,
BTNL3, ENOX1, SUSD6, MPZ, PPP1R3E, CAVIN2, PFN3, PKLR, ASZ1, OLIG3, ADGRE1, PPP1R16A, TMEM35B, APRT, PLAGL1, NEIL1, RCOR1, RNF207, ACACA, APOBEC3H, FGA, STK40
